USF2 (upstream transcription factor 2, c-fos interacting)
Homo sapiens, TransmiR v3, literature

Activated microRNAs (1):
- hsa-mir-34a: bone marrow mesenchymal stem cells, ChIP; PMID 34350522
